muscle cell of dorsal longitudinal indirect flight muscle 45d
Drosophila melanogaster, FlyBase phenotype annotations (phenotypic class, or the anatomical structure affected)

Any muscle cell (FBbt:00005074) that is part of some dorsal longitudinal indirect flight muscle 45d (FBbt:00058887).

Identifier: FBbt:00003366
Synonyms: DLM 45d cell; DLM3 cell; muscle cell of dorsal medial muscle 45d
Parent terms: is a dorsal longitudinal indirect flight muscle cell; part of dorsal longitudinal indirect flight muscle 45d

Genes whose perturbation gives this phenotype (4):
- vtw (vertical wings): vtw<2> PMID:410901; vtw<1> PMID:410901
- flw (flapwing): flw<2> PMID:410901
- Mhc (Myosin heavy chain): Mhc<19> PMID:8056306; Mhc<13> PMID:8056306; Mhc<13>
- wupA (wings up A): wupA<hdp-3> PMID:8052239; wupA<hdp-2> PMID:10085296; wupA<hdp-2> PMID:1899228
